# PSMA4

Organism: Homo sapiens
Source: Enrichr library huMAP
Set type: proteins that physically interact with the named protein or belong to its complex
Resource: http://proteincomplexes.org/

Genes (15):
FBXO7 POMP PSMA5 PSMA7 PSMA8 PSMB1 PSMB2 PSMB3 PSMB8 PSMB9 PSME1 PSME2 PSME4 PSMF1 PSMG2
